Organism: Mus musculus
Source: Gene Ontology annotations (part 3 of 4)
Aspect: cellular component
Evidence codes: IBA biological aspect of ancestor; IDA direct assay; IEA electronic annotation; IEP expression pattern; IGI genetic interaction; IMP mutant phenotype; IPI physical interaction; ISA sequence alignment; ISO sequence orthology; ISS sequence or structural similarity; NAS non-traceable author statement; TAS traceable author statement

Genes annotated directly, continued:
- Snca: located in, IDA PMID:18980610; ISO
- Snupn: located in, NAS PMID:9670026; IEA; ISO
- Sorbs1: located in, IDA PMID:9447983
- Sord: is active in, IDA PMID:11882650; IDA PMID:38160; IDA PMID:6626150; IBA
- Sp6: located in, ISO | part of, IEA
- Spag6l: located in, IDA (part of spiral ganglion neuron) PMID:28819108
- Spg11: located in, IDA PMID:24794856; IEA; ISO
- Sphk2: located in, IDA PMID:10751414; IEA; ISO
- Spr: is active in, IDA PMID:23640889 | located in, ISO
- Sprn: located in, IDA PMID:23360978
- Spry2: located in, IDA (part of cardiocyte) PMID:18508928
- Srgap2: located in, IDA PMID:21148482; IEA
- Srm: is active in, IDA PMID:21809077; IBA
- Srxn1: is active in, IBA | located in, IEA; ISO; ISS PMID:15448164
- Sst: is active in, IDA PMID:29960053
- Stac3: located in, IDA PMID:28112192; IEA; ISO
- Stard10: is active in, IBA | located in, IDA (part of liver) PMID:23200860; IEA; ISO
- Stard4: is active in, IBA | part of, IDA PMID:21767660
- Stard7: located in, IDA PMID:32071354; ISS; IEA; ISO
- Stk11 (serine/threonine kinase 11): is active in, IDA PMID:11297520 | located in, IDA PMID:11297520; IEA; ISO
- Stk39: is active in, IBA | located in, ISO; IEA; ISS PMID:10980603
- Stmn1: located in, IDA (part of brain) PMID:10712642; ISO
- Stxbp2: located in, IDA PMID:23042080; IEA; ISO
- Stxbp3: located in, IDA PMID:12297296; IDA PMID:12832401; IEA; ISO
- Sult1b1: located in, TAS PMID:9644246
- Sult2a8: is active in, ISO | located in, IDA PMID:28442498; IEA; ISO
- Sult4a1 (sulfotransferase family 4A, member 1): located in, IDA PMID:29109113
- Syde1: located in, IDA PMID:23791195
- Sync: is active in, IBA | located in, IDA (part of skeletal muscle tissue) PMID:11694502
- Syt6: located in, IDA PMID:10531344; IEA
- Taldo1: is active in, IDA PMID:5360673 | located in, IEA; ISO
- Tbata: located in, IDA PMID:17196196; IEA
- Tbc1d13: located in, IDA PMID:22762500
- Tbk1: is active in, IEA; ISO | located in, TAS
- Tcf3: located in, IDA PMID:17507657
- Tcf7l2: located in, IDA PMID:15578569
- Tdo2: is active in, IDA PMID:29959909; IDA PMID:34529208 | located in, IDA PMID:29959909; ISO; IEA
- Tfe3: located in, IDA PMID:27913603; IEA; ISO
- Tgm2 (transglutaminase 2, C polypeptide): located in, TAS PMID:11274171; ISS; IEA; ISO
- Thop1: is active in, IBA; ISO | located in, ISO
- Thrsp: is active in, IDA PMID:20457939; IBA | located in, IDA PMID:20952656; TAS
- Thtpa: is active in, IDA PMID:18276586
- Ticam1: located in, IDA PMID:21703541; IEA
- Tjp3: located in, IDA (part of cortical collecting duct) PMID:25486565
- Tkfc: is active in, IBA; ISO PMID:8166629
- Tkt (transketolase): is active in, IDA PMID:5360673; IBA
- Tle6: located in, ISO PMID:16314515
- Tmsb4x: is active in, IBA | located in, IDA (part of heart) PMID:15565145; IEA; ISO
- Tnk1: located in, IDA PMID:12789265
- Tnks: located in, IDA PMID:23791195
- Tpi1: is active in, IDA PMID:12581871; IDA PMID:23665338
- Tpk1: is active in, IDA PMID:8182042; IBA | located in, IEA
- Tpmt: is active in, IDA PMID:13981612
- Traf2: located in, IDA (part of fibroblast) PMID:18007661; IDA PMID:18952128; IEA; ISO
- Traf6: located in, IDA PMID:16831874; TAS
- Traf7: located in, IDA PMID:16162816
- Trappc3: is active in, IBA | located in, IDA PMID:15728249
- Trex1: located in, IDA PMID:28351661; IEA; ISO
- Trim6: is active in, IBA | located in, IMP (part of embryonic stem cell) PMID:22328504
- Trim8: located in, IDA PMID:21689689; IEA; ISO
- Trp53: located in, IDA PMID:11799106; IEA; ISO; ISO PMID:24101517
- Ttc5: located in, IDA PMID:15448695; IDA PMID:18833288; IDA PMID:25168243; IEA; 1 more
- Tub: located in, IMP PMID:11925566
- Tuba1a: is active in, IDA PMID:19056362
- Tulp1: located in, IDA (part of retina) PMID:11481257
- Tut4: is active in, IDA PMID:16643855; IDA PMID:30617251 | located in, TAS; ISO
- Tut7: is active in, IDA PMID:30617251 | located in, TAS; ISO
- Txlng: located in, IDA PMID:19913514; IEA
- Txn1: is active in, IBA | located in, IDA (part of cardiac muscle cell; part of heart) PMID:18555775; TAS; ISO
- Txnrd1: is active in, IDA PMID:10721726; IBA | located in, IDA PMID:11259642
- Uaca: is active in, IBA | located in, IDA (part of fibroblast) PMID:15271982; TAS; IEA; ISO
- Uap1: is active in, IBA; ISO | located in, IEA; ISO
- Ube2g2: is active in, IBA | located in, IDA PMID:11278356
- Ube3a: is active in, IBA | located in, IDA PMID:9182527
- Ube3d: is active in, IBA; IEA; ISO
- Ubl4a: located in, NAS PMID:25535373; ISS; IEA; ISO
- Ubqln4: is active in, IBA | located in, IDA PMID:11162551; IEA; ISO
- Ubr1: is active in, ISS; IEA; ISO | located in, IEA; ISO
- Ubr4: is active in, IEA; ISO | located in, ISO
- Ubxn2a: is active in, IBA | located in, IDA PMID:19474315
- Uchl1: located in, IDA (part of fibroblast) PMID:12913066; ISO
- Uchl5: located in, TAS; ISS; ISO
- Ufsp1: is active in, ISS; IEA; ISO | located in, IEA
- Ugp2: is active in, ISO PMID:31820119
- Ulk1 (unc-51 like kinase 1): is active in, IBA | located in, IDA PMID:19258318; IEA; ISO
- Unc45b: located in, IDA PMID:18478096; IEA
- Upb1: is active in, IDA PMID:5472365
- Upp1: is active in, IDA PMID:14154460; IDA PMID:14715930; IDA PMID:7744869; IBA
- Upp2: is active in, IDA PMID:14715930; IBA
- Urod: is active in, IDA PMID:12297827; IBA | located in, IDA PMID:17360334; IEA; ISO
- Uros: is active in, IDA PMID:24145442; IBA | located in, IEA
- Uso1: located in, IDA PMID:15800058; IEA
- Usp12: is active in, IBA | located in, ISO PMID:26811477
- Usp19: is active in, IBA | located in, IDA PMID:19015242; ISO
- Usp46: is active in, IBA | located in, ISO PMID:26811477
- Usp8: is active in, IBA; ISO | located in, IDA PMID:16120644; IEA; ISO
- Usp9x (ubiquitin specific peptidase 9, X chromosome): is active in, ISS; IBA; ISO | located in, ISS; IEA; ISO
- Vamp3: located in, IDA PMID:22589474; ISO
- Vamp8: located in, IDA PMID:22589474; ISO
- Vat1: is active in, IEA; ISO | located in, IEA
- Vcp: is active in, IBA; ISO | located in, TAS; ISS; IEA; ISO; 1 more
- Vps4b (vacuolar protein sorting 4B): located in, IDA PMID:10637304; IDA PMID:15173323; IDA PMID:16757520
- Vsnl1: located in, IDA PMID:16731532
- Wdr73: colocalizes with, IBA; IEA; ISO
- Wdtc1: located in, IDA PMID:17767906
- Wnk1: is active in, IBA; IEA; ISO | located in, ISO
- Xdh: is active in, IDA PMID:1590774; IDA PMID:29895374; IMP PMID:30936145; IDA PMID:31659168; 4 more | located in, IEA
- Yap1: located in, IDA PMID:21385842; IDA PMID:23863479; IEA; ISO
- Yars1: is active in, ISS; IEA; ISO | located in, IEA; ISO
- Ywhaz: is active in, IEA; ISO | located in, TAS; IEA; ISO
- Zap70: located in, IDA PMID:15599401; IDA PMID:9182527; IEA
- Zbed3: located in, IDA PMID:19141611
- Zfp106: located in, IDA PMID:9507006
- Zfp36: is active in, IBA | located in, IDA (part of fibroblast) PMID:10751406; IEA; ISO PMID:10751406
- Zfp36l1: is active in, IBA | located in, ISO PMID:10751406
- Znfx1: is active in, IEA; ISO | located in, IEA
- Znrf1: located in, IEA; ISO PMID:22797923
- Zswim8: located in, IDA PMID:24012004; TAS; IEA

Genes annotated directly: located in, TAS (223):
Aatf, Acox1, Actg1, Adss2, Anxa6, Apba1, Apoa1, Apoa2, Apoa4, Apoa5, Apoc2, Apoc3, Apoe, Asz1, Atg12, Atg5, Atg7, Axin1, Bcar1, Bmal1, Bsn, Btg4, Btrc, Camk4, Camkk1,
Cap1, Capza1, Capza2, Capzb, Card9, Cat, Ccdc88c, Ccnd1, Ccng2, Cd2ap, Cdk5r1, Cetn1, Cfl1, Cib2, Cnot11, Cnot12, Cnot6, Cnot7, Cnot8, Creb3l2, Creb3l3, Creb3l4, Cry1, Csnk1e, Csnk2b,
Ctbp2, Cttn, Cul5, Dapk1, Ddx4, Dppa3, Drp2, Eif4a1, Elob, Eloc, Epb41l1, Eps8, Espn, Espnl, Exoc5, Fgf21, Foxa3, Frs2, Fscn2, Fyb1, Gab1, Gab2, Gab3, Gamt, Gli2,
Gpcpd1, Grxcr1, Grxcr2, Gzmb, Henmt1, Hivep3, Hnf4a, Iapp, Impact, Jun, Khsrp, Kif17, Kif3b, Kif3c, Kif9, Kifap3, Kmt2b, Lcn2, Lrrc49, Mael, Maged1, Mobp, Msi1, Msn, Mt2,
Mt3, Mt4, Myo15a, Myo1c, Myo3a, Myo3b, Nck2, Nelfb, Neurog3, Ngef, Nicn1, Nkx6-1, Nr5a2, Ntrk3, Onecut3, Pabpn1l, Pak3, Pde3b, Pfn1, Pfn2, Pik3ca, Piwil1, Piwil2, Piwil4, Pjvk,
Prkab1, Prkab2, Psma2, Psmb1, Psmc3, Psmc6, Psmd1, Psmd11, Psmd12, Psmd14, Psmd2, Psmd6, Psmd7, Psmd8, Psmg3, Psmg4, Ptf1a, Ptgr2, Ptpn6, Pvalb, Ralgapb, Rdx, Rhpn1, Rnf125, Ropn1,
Rpl11, Rpl12, Rpl13a, Rpl15, Rpl18a, Rpl22, Rpl22l1, Rpl23a, Rpl26, Rpl30, Rpl31, Rpl32, Rpl32-ps1, Rpl35, Rpl35a, Rpl37, Rpl37a, Rpl39, Rpl41, Rpl7a, Rpl7l1, Rplp2, Rps11, Rps13, Rps15,
Rps15a, Rps17, Rps2, Rps4x, Rps9, Rras, Rtkn, Sbf2, Scrib, Sem1, Socs1, Socs3, Socs4, Sos1, Sptan1, Stat5b, Stip1, Tbc1d1, Tdrd1, Tdrd12, Tdrd6, Tdrd9, Tdrkh, Thoc5, Tk1,
Tpgs1, Tpgs2, Tprn, Trim63, Triobp, Ttll1, Tuba1b, Tubb5, Twf2, Txnip, Uba52, Ubb, Ubc, Ube2i, Uhrf1, Unc5a, Unc5b, Uox, Vav1, Whrn, Xirp2, Ywhah, Zfp110

Genes annotated directly: located in, IEA; ISO (959):
1600014C10Rik, 2310022B05Rik, 4930579G24Rik, 5730455P16Rik, AA986860, Aagab, Aanat, Abcb4, Abcf1, Abcf2, Abhd10, Acbd6, Ackr2, Acot1, Acot6, Acoxl, Adap1, Adra1a, Aftph, Aimp1, Aimp2, Airim, Ak7, Ak9, Akap10,
Akap11, Akt2, Akt3, Aktip, Aldh1a3, Alox12b, Ankib1, Ankle1, Ankra2, Ankrd1, Ankrd28, Ankrd34b, Ankrd37, Anxa11, Ap1g1, Apbb3, Apeh, Apob, Appl1, Arf4, Arhgap1, Arhgap18, Arhgap22, Arhgap45, Arhgap6,
Arhgef5, Arid3a, Arid4b, Arl14ep, Arl4a, Arl4c, Armc1, Armc7, Armcx6, Armh1, Asap2, Atat1, Atf5, Atg16l1, Atxn1, Atxn7, Azin2, Babam2, Bach2, Banf1, Bap1, Bbip1, Bbs5, Bbs9, Bcdin3d,
Bcl2l14, Bdh2, Becn1, Bfsp1, Birc2, Birc7, Blmh, Blnk, Bltp3b, Bptf, Brap, Bspry, Bub1b, Cabyr, Cactin, Cacybp, Calcoco1, Calr, Camkk2, Cand1, Cand2, Capns1, Caprin1, Caprin2, Card14,
Carmil1, Casp6, Ccdc124, Ccdc134, Ccdc6, Ccdc88b, Ccn3, Ccna2, Ccnb1, Ccnb2, Ccnd2, Ccnd3, Ccnf, Cct2, Cct4, Cct8, Cd2bp2, Cdc37l1, Cdc42bpg, Cdc45, Cdca7, Cdca7l, Cdk16, Cdk4, Cdk5rap2,
Cdk5rap3, Cdk6, Cdk7, Cdkn2b, Cdkn2d, Cdkn3, Cep57, Cep85, Cep89, Cfap410, Cflar, Chd9, Chmp1a, Chmp2b, Chmp5, Chmp7, Chp2, Chpf, Ciao2a, Ciao2b, Ciapin1, Cipc, Ckb, Clic1, Clic4,
Cnep1r1, Cnksr3, Cnn3, Commd1, Commd4, Commd8, Copb1, Cops3, Cops7a, Cops8, Cpped1, Cpsf7, Crlf3, Crtc1, Crtc3, Cryaa, Crym, Csde1, Csk, Csnk1g1, Csrp3, Cuedc2, Cutc, Cyb5a, Cyfip2,
Dao, Dapk3, Dazap1, Dcaf7, Dcaf8, Dcps, Dctn3, Dcun1d3, Dcx, Ddhd2, Ddi2, Ddit4, Ddn, Ddo, Ddx25, Ddx3y, Ddx55, Ddx56, Ddx6, Desi1, Dffa, Dffb, Dgke, Dgkq, Dglucy,
Dhx30, Dhx58, Dis3, Dis3l, Disc1, Dmap1, Dnaaf2, Dnaaf4, Dnaaf5, Dnajb6, Dnajb8, Dnajc21, Dnajc7, Dnajc9, Dnd1, Dnph1, Dntt, Dock10, Dock5, Dock8, Dok1, Dpf2, Dpp3, Dpp8, Drg1,
Drg2, Dtx2, Dtx3l, Dus2, Dync2i2, Dync2li1, Dyrk2, Dzip1, Ecd, Ect2, Edf1, Eef1a1, Eef1akmt2, Eef1e1, Efnb2, Efr3a, Efr3b, Egln1, Ehbp1, Ei24, Eif2ak2, Eif2b3, Eif2b5, Eif3b, Eif3d,
Eif3e, Eif3g, Eif3k, Elp2, Elp3, Elp6, Eno2, Ephx2, Eps15, Eral1, Erbb2, Erg, Evpl, Exosc1, Exosc10, Exosc2, Exosc3, Exosc4, Exosc5, Exosc6, Exosc7, Exosc8, Exosc9, Eya2, Fadd,
Fam110b, Fam114a1, Fam120a, Fam47e, Farsb, Fau, Fcho1, Fcrlb, Fem1b, Fer, Fermt2, Fgd1, Fh1, Fhod1, Fkbp1a, Fkbp3, Flnb, Flnc, Flt4, Fmn1, Fmr1, Fnip2, Focad, Foxo1, Foxp3,
Fscn1, Fsd1, Ftcd, Fto, Fxn, G2e3, Gars1, Gbp2b, Gcc1, Gfer, Gipc2, Gle1, Gli1, Gli3, Glmp, Glo1, Glrx, Glt1d1, Gmeb2, Gmip, Gna12, Gna13, Gnai2, Gnai3, Gnb5,
Gpatch3, Gper1, Gpn1, Gps2, Gpsm2, Grk2, Grk4, Gsdma, Gsdma2, Gsdma3, Gsdme, Gspt2, Gstm7, Gtf2e2, Hap1, Harbi1, Hcfc2, Hcls1, Hdac1, Hdac7, Hecw1, Helb, Herc2, Herc4, Hgs,
Hif1an, Hif3a, Hint1, Hip1r, Hipk1, Hipk3, Hmmr, Hnrnpu, Homer2, Hook2, Hpgds, Hps5, Hps6, Hras, Hsfy2, Hsp90b1, Hspb1, Hspb6, Hspb8, Hspd1, Htra2, Ibtk, Id2, Ikbke, Ikzf3,
Il10ra, Il16, Il1rn, Ilf2, Ilk, Impdh1, Ino80, Ints11, Ints5, Ints9, Ip6k1, Ipo5, Iqsec1, Irak4, Irf2, Irf6, Irf7, Irf9, Iscu, Ist1, Ivns1abp, Josd1, Jpt1, Kank2, Kansl2,
Kat2b, Kat7, Katnal1, Katnb1, Kazn, Kcmf1, Kcns3, Kdr, Keap1, Kif11, Kif14, Kif18b, Kif2a, Kin, Klhdc8b, Klhl14, Klhl20, Klhl41, Klhl7, Kmt2e, Kntc1, Krt18, Krt20, Krt7, Ksr1,
Kyat1, Lactb2, Lamtor5, Lars1, Lats2, Lax1, Lgals1, Lif, Lima1, Limd2, Limk1, Limk2, Lin28a, Lin28b, Llgl2, Lmln, Lnx1, Lpin3, Lpp, Lpxn, Lrrc1, Lrrk1, Lsm14a, Lsmem1, Lurap1,
Lztfl1, Lzts2, Macir, Map3k14, Map3k20, Map3k5, Map3k8, Map4k5, Mapkapk5, Mark4, Masp1, Mbnl3, Mcc, Mcm3ap, Mctp2, Meak7, Men1, Mesd, Metap2, Mettl13, Mex3a, Micall1, Mid1, Mif, Miga2,
Mindy4, Mios, Mknk2, Mlc1, Mlkl, Mmaa, Moap1, Mob2, Mocs1, Morc2a, Mpg, Mpp4, Msi2, Msra, Mtfr1, Mtmr3, Mvb12b, Mvp, Myo10, Myo19, Myo5c, Mypn, Naa10, Naa16, Naa20,
Naa25, Naa35, Naa40, Nabp1, Nacc1, Nanos1, Nap1l2, Nars1, Ncaph, Ncbp1, Ncbp2, Nccrp1, Nck1, Ncs1, Ndrg1, Ndrg2, Ndrg4, Necab1, Nek1, Nek2, Nek6, Neu2, Neurl1b, Neurod4, Nf2,
Nfat5, Nfkb2, Nfkbie, Niban1, Ninl, Nit2, Nkiras1, Nktr, Nlrp10, Nmbr, Nme1, Nme7, Nme8, Noct, Nol3, Nrbp1, Nrp1, Nsf, Ntmt1, Ntn1, Nudt1, Nufip2, Nup85, Nxt1, Nxt2,
Obscn, Odam, Oga, Ogfod1, Ola1, Olfm4, Opn3, Optn, Orai2, Ostf1, Otud4, Ovca2, P4hb, Pa2g4, Pacsin3, Padi1, Padi3, Pafah1b2, Pak5, Palld, Papolg, Pard6b, Parp10, Parp4, Parp9,
Parva, Pawr, Pbxip1, Pcmt1, Pdcd6, Pdcl3, Pde10a, Pde11a, Pde9a, Pdgfc, Pdlim3, Pdlim4, Pdpk1, Pdss2, Pdzd2, Pdzrn3, Pea15a, Pef1, Pex19, Pfdn5, Phf23, Phkg2, Phldb2, Pidd1, Pik3c2b,
Pim1, Pim3, Pip4k2a, Pip4k2c, Pip5kl1, Pitpnc1, Pitpnm1, Pja2, Pkhd1, Plaa, Plekha1, Plekha7, Plpbp, Pls3, Plscr3, Polb, Pou1f1, Pou2af3, Ppargc1a, Ppil4, Ppp1ca, Ppp1cb, Ppp1cc, Ppp1r12a, Ppp1r13b,
Ppp1r13l, Ppp2r3c, Ppp4c, Ppp4r3a, Prdx5, Prex1, Prickle1, Prkcz, Prkra, Prkrip1, Prmt1, Prmt2ip, Prox1, Prr7, Prune1, Psapl1, Pskh1, Psmd10, Ptgir, Ptk2b, Ptma, Ptpa, Ptpn23, Ptpn7, Ptprh,
Pxk, Pym1, Rab13, Rab1a, Rab24, Rab5a, Rabep1, Rabep2, Rabgap1, Rac2, Rad51, Rad51c, Ralgds, Ranbp1, Rangrf, Rap1b, Rap1gap, Rap1gap2, Rapgef2, Rapgef6, Rara, Rasa4, Rasal1, Rasgrp4, Rassf10,
Rassf2, Rassf3, Rb1cc1, Rbm14, Rbm18, Rc3h1, Rccd1, Rchy1, Rdh14, Recql5, Relt, Reps1, Rerg, Rfwd3, Rgs22, Rgs5, Rgs7, Rilpl2, Ripor1, Rita1, Rlbp1, Rmdn2, Rnaseh2a, Rnasel, Rnf114,
Rnf14, Rnf169, Rnf216, Rnf32, Rnh1, Ro60, Rp9, Rpap3, Rpgrip1l, Rpn1, Rps6ka3, Rps6kb2, Rrm1, Rrp8, Rtcb, Runx3, Ruvbl1, Ruvbl2, Rxrb, S100a11, S100a14, S100a16, S100a3, S100a8, S100b,
Sae1, Samd4, Sapcd2, Sar1b, Sbds, Scel, Schip1, Scyl1, Sdcbp, Sdcbp2, Sde2, Sec23b, Sec24b, Sec24c, Sec31b, Sema5b, Senp2, Serbp1, Serf1, Sergef, Serinc5, Serpinb13, Serpinb8, Serpine2, Sertad2,
Sfrp1, Sgta, Sh2d3c, Sh2d4a, Sh3kbp1, Shb, Shfl, Shoc2, Shq1, Siah2, Six5, Skap2, Skic3, Skic8, Skp2, Slain2, Slbp, Slc2a10, Slc34a2, Slc46a1, Slc7a5, Slc8a3, Smad1, Smad2, Smad4,
Smad5, Smap2, Smc1a, Smc4, Smg7, Smox, Snai2, Snap29, Sncg, Snf8, Snx10, Snx33, Snx5, Snx9, Sort1, Sox30, Spaca9, Spag5, Spata18, Spata24, Spc25, Spint1, Spire1, Spmip6, Spmip9,
Spred1, Spred2, Sprr4, Spry4, Sri, Srp68, Srpk1, Srsf1, Ss18l1, Sstr2, Stab2, Stambp, Stap1, Stat6, Stau2, Stil, Sting1, Stk16, Stk24, Stk26, Stk36, Stk38, Stk38l, Stk4, Stk40,
Stoml2, Stox1, Strada, Stradb, Stub1, Stxbp1, Sugt1, Syap1, Syngr1, Taok1, Tasl, Tasor2, Tbc1d15, Tbc1d2, Tbc1d2b, Tbcb, Tbcc, Tbl2, Tdrd3, Tert, Tgs1, Thap4, Thoc7, Thra, Thumpd3,
Tia1, Tiam2, Tmcc1, Tmem134, Tmem266, Tnfaip8l3, Tnip2, Tnpo1, Tns4, Tollip, Tom1l1, Top2b, Tox3, Tppp, Tppp2, Traf4, Trappc2l, Treml1, Trim25, Trim26, Trim29, Trim37, Trim41, Trim45, Trim47,
Trim65, Trio, Trip6, Trmt10b, Trpc4ap, Tsc2, Tsg101, Ttbk2, Ttc1, Ttf2, Ttll12, Twsg1, Txk, Txndc11, Txndc9, Uba1, Uba6, Ubac1, Ubash3a, Ube2c, Ube2n, Ube2z, Ubxn1, Unc13d, Unc45a,
Unk, Unkl, Urgcp, Urm1, Uroc1, Usp11, Usp14, Usp15, Usp2, Usp4, Usp45, Vash1, Vash2, Vbp1, Vim, Vps13c, Vps29, Vps36, Vps41, Vps4a, Vrk1, Vta1, Vwce, Wars1, Washc5,
Wbp2, Wdfy1, Wdfy3, Wdr1, Wdr26, Wdr45b, Wdr6, Whamm, Wrap53, Wwc1, Wwc2, Wwox, Wwtr1, Xiap, Xpnpep3, Xpo1, Xpo5, Xpo6, Ybx3, Ykt6, Zbtb33, Zc3h7a, Zc3hav1l, Zcchc7, Zfp263,
Zfp322a, Zfp395, Zfyve16, Zfyve9, Zkscan7, Zmiz1, Zranb1, Zup1, Zw10

Genes annotated directly: located in, ISO (1083):
Aaas, Aak1, Aamp, Abcb6, Abhd14b, Abraxas2, Abtb1, Acin1, Acox2, Adam17, Adarb1, Adcy10, Adcy3, Adcy9, Adgrd1, Adgrg2, Adra2b, Adrm1b, Afdn, Aff3, Afg2a, Agap2, Ago3, Ago4, Ahnak2,
Aifm3, Aipl1, Akap12, Akap17b, Akna, Akr1c12, Akr1c20, Akr1cl, Alas1, Aldh4a1, Alkbh3, Alkbh5, Ampd2, Amph, Ankrd11, Ankrd23, Ankrd27, Ankrd34a, Ankrd45, Ano6, Anp32a, Anp32b, Anxa8, Ap1b1, Ap1m1,
Ap1m2, Apc2, Apobec3, Apoo, Arap1, Arb2a, Arfgap2, Arglu1, Arhgap17, Arhgap32, Arhgap4, Arhgef1, Arhgef18, Arhgef40, Arid1b, Arl2bp, Armc5, Armc8, Arpc1b, Arpp19, Asap3, Atf7ip, Atoh7, Atp12a, Atp23,
Atp6v0a1, Atp6v1h, Atp8a1, Atp8b1, Atp8b2, Atpaf2, Atxn2, Atxn2l, Axdnd1, Axin2, B2m, B4galt3, Baalc, Babam1, Bacc1, Barx2, Batf3, Baz2a, Bccip, Bcl2l10, Bcl2l11, Bcl3, Bex4, Bex6, Bin1,
Birc3, Blm, Bmi1, Bnipl, Bola3, Bpifb4, Bpnt2, Brca2, Brd7, Brpf1, Brwd1, Bub1, C1qbp, C2cd5, Cadps, Calcoco2, Camsap1, Camsap2, Capn7, Cast, Casz1, Cblb, Cbr1, Cbr1b, Cbx7,
Ccdc106, Ccdc110, Ccdc43, Ccdc50, Ccdc66, Ccdc8, Cchcr1, Cckar, Ccn1, Ccn4, Ccnt1, Cct6a, Cct6b, Cd109, Cd33, Cd3g, Cd44, Cd81, Cdan1, Cdc14a, Cdc14b, Cdc20, Cdc25c, Cdc34, Cdc34b,
Cdc42ep2, Cdc6, Cdc73, Cdca2, Cdca4, Cdk11b, Cdk13, Cdk2ap1, Cdv3, Ceacam2, Cemip2, Cenpv, Cep162, Cep164, Cep170, Cep19, Cep350, Cep44, Cep55, Cep63, Cep68, Cep72, Cerkl, Cfap126, Cggbp1,
Chchd1, Chchd6, Chd5, Chodl, Chrna3, Chst2, Chtf18, Chuk, Ciita, Cip2a, Cited2, Ckap2l, Clasp2, Clca2, Clcn5, Clec16a, Clec5a, Clip1, Clp1, Clpx, Cltb, Cltc, Cma1, Cmc2, Cntln,
Cntrl, Cntrob, Cog3, Commd5, Commd9, Coprs, Cotl1, Cox10, Cpeb1, Cpeb3, Cpne1, Cpox, Creb1, Creb3, Crocc, Csnk1g2, Ctc1, Ctcfl, Ctnnbl1, Ctnnd1, Cul4b, Cul9, Cwc22, Cxxc1, Cxxc5,
Cyb5r1, Cyb5r3, Cygb, Cyth2, Cyth4, Daam1, Dach1, Dbt, Dcaf13, Dcaf17, Dcaf4, Dcaf6, Dcp1b, Dctn1, Dcun1d1, Ddx28, Ddx42, Ddx60, Decr1, Def6, Defb47, Dgat2, Dgcr8, Dgkb, Dhodh,
Dhx8, Dhx9, Dimt1, Dlc1, Dlec1, Dlg1, Dlgap5, Dlst, Dlx1, Dmtf1, Dnajc8, Dnm2, Dnmbp, Drc4, Drosha, Dsn1, Dst, Dtl, Duox2, Dusp15, Dync2i1, Dyrk1a, Dyrk3, Dzip1l, E2f3,
E2f8, Ecsit, Eed, Egfr, Egln3, Eif1ad, Eif3c, Eif3j1, Eif3j2, Eif4e2, Eif4g2, Eif5, Eif5a, Elf2, Elf3, Elk4, Ell, Ell3, Eml4, Epb41, Epb41l4b, Epb41l5, Epha3, Ephb1, Epn1,
Eps8l1, Ercc2, Erf, Erlin2, Ermap, Ern2, Esrrb, Esyt2, Etaa1, Etfdh, Ets2, Etv6, Evi2a, Evi5, Exoc1, Extl2, Ezhip, Faap100, Fam131b, Fam161a, Fam162a, Fan1, Fancc, Fancd2, Fanci,
Fas, Fat1, Fbxl22, Fbxo3, Fbxo45, Fem1c, Fezf1, Fhl1, Fkrp, Fli1, Flii, Flna, Flrt3, Flt1, Flywch1, Fmo5, Fnbp1l, Foxc1, Foxp4, Frat1, Frk, Frmd7, Fxr2, Fyttd1, Gabarapl1,
Gabra5, Gatm, Gbf1, Gbp2, Gbp7, Gcfc2, Gdap1, Gemin4, Gfra3, Glyr1, Gm2a, Gm5849, Gm6133, Gmnn, Gnl3l, Golga3, Gon7, Gorab, Gosr2, Gpaa1, Gpbp1, Gpc1, Gpr142, Gpr63, Gprc5b,
Gps1, Gramd1a, Grhl3, Gria1, Gripap1, Grk5, Grwd1, Gstm3, Gstm6, Gstp3, Gtf2a1, Gtf2a2, Gtf2e1, Gtf2ird1, Gtpbp4, Gucy1b1, Gucy1b2, Gypa, H2bc12, H2bc14, H2bc18, H2bc21, H2bc26, H2bc3, H2bc9,
H60b, Habp4, Hagh, Hdc, Heatr3, Heatr5b, Herc3, Hexa, Hexim2, Hivep1, Hjurp, Hmbox1, Hmga1, Hmgb1, Hmgn3, Hnf1b, Hnrnpc, Hnrnpd, Hnrnpf, Hnrnph1, Hnrnph2, Homez, Hormad2, Hoxb5, Hoxb7,
Hoxc11, Hoxc6, Hoxd10, Hrh1, Hscb, Hsf2bp, Hspb9, Htatip2, Huwe1, Hyls1, Ice2, Ifi30, Ifit1bl2, Ifitm5, Ift122, Ift54, Ighmbp2, Ikbkb, Ikzf1, Ikzf5, Il15, Il15ra, Il1rl1, Il36g, Il7r,
Ildr1, Imp3, Incenp, Ing4, Ino80c, Intu, Irf4, Irgm1, Isoc2a, Isoc2b, Itgav, Ivl, Jag2, Jazf1, Jpt2, Kalrn, Kank4, Kat5, Kat6a, Kcna6, Kcnn4, Kcnq1, Kctd10, Kdm4a, Kdm5b,
Kdm5c, Kel, Kif13b, Kif20b, Kif21a, Kif22, Kif7, Klf11, Klf12, Klf4, Klf6, Klf7, Klf8, Klf9, Kmt2a, Kmt2c, Kmt5a, Kras, Krt2, Lactb, Larp7, Lasp1, Lclat1, Lect2, Lgals3,
Lipa, Lmcd1, Lmod1, Lonp1, Lrrc25, Lrrc45, Lrrfip1, Lrsam1, Lsamp, Lsm4, Lst1, Magea10, Magea14, Magea6, Magea9, Maged2, Mak, Malsu1, Maoa, Map1lc3a, Map2, Map3k11, Map4, Map7, Mapk6,
Mapkapk2, Marchf2, Marcks, Marcksl1, Mark2, Matk, Mb, Mbd2, Mbnl1, Mcf2, Mcm2, Mcm6, Mcmbp, Mcub, Med27, Mef2a, Mef2b, Mettl1, Mettl3, Mettl5, Mex3b, Mfsd2a, Mical3, Mipol1, Mis18a,
Mllt3, Mlx, Mme, Mmp14, Mms19, Mms22l, Mns1, Mnx1, Mob1b, Morc2b, Mos, Mphosph6, Mphosph8, Mpig6b, Mprip, Mri1, Mrpl28, Mrpl38, Mrpl46, Mrpl50, Mrps16, Mrps35, Mrtfa, Msh6, Msx2,
Mta1, Mterf3, Mterf4, Mthfs, Mthfsl, Mtm1, Mttp, Muc13, Mxd1, Mxd4, Mxi1, Mybl2, Mycbp2, Myf6, Myh11, Mylk3, Myo1f, Myo9b, Myrf, Myt1, Mzt2, Naa11, Naa15, Naa30, Nabp2,
Naf1, Naif1, Nanos3, Nars2, Ncam1, Ncapd2, Ncoa1, Ncoa3, Ncoa6, Ndc80, Ndufaf1, Ndufaf4, Nedd1, Nedd8, Nedd9, Nelfa, Nexmif, Nfe2l1, Nfx1, Nhlrc1, Nip7, Nipbl, Nkap, Nkx2-5, Nkx3-1,
Nlrp2, Nme2, Noc2l, Nol4l, Nop58, Nos1ap, Nphp4, Npm3, Nr1h3, Nr1h4, Nr2f1, Nr2f2, Nr5a1, Nrf1, Nrip1, Nrl, Nt5e, Nub1, Nudc, Nudcd1, Nudcd2, Nudt3, Nudt4, Nuf2, Nuggc,
Numa1, Nup153, Nup42, Nup43, Nup98, Oas1f, Oas1h, Ocrl, Opa1, Oprk1, Orc4, Orc5, Osgep, Osr1, Oxsm, P3h2, P4ha2, Pabpc4, Pabpc5, Pabpc6, Pah, Pak1, Pard6a, Parm1, Parp11,
Parp2, Patj, Patl1, Pax6, Pcbp4, Pcdhgb2, Pcm1, Pde4d, Pdgfra, Pdk2, Peak1, Pecam1, Peg10, Pemt, Pes1, Pex3, Phf1, Phf20, Phf7, Phlpp2, Pick1, Pign, Pik3c2a, Pin1rt1, Pisd,
Pkd2, Pkd2l1, Pkn2, Plag1, Plcb3, Plcd4, Plec, Plekhh2, Plekhn1, Plin4, Plk4, Plscr1l1, Plscr2, Plxna1, Pmaip1, Pms2, Pnisr, Pnp2, Pnpla6, Poglut2, Pogz, Pola2, Pold1, Polh, Polq,
Polr1b, Polr1g, Polr2c, Polr2d, Polr3d, Polr3g, Pomt2, Pou2f3, Pou5f1, Ppargc1b, Ppfia1, Pphln1, Ppie, Ppig, Ppp2r3d, Ppp2r5d, Pqbp1, Prdm16, Prdx6b, Prf1, Prkcb, Prm1, Prnp, Prpf3, Prpf6,
Prr13, Prrc2b, Prrx1, Prss55, Prtn3, Prune2, Psmd4, Psme3, Pstpip1, Ptcd3, Ptgs2, Pth1r, Pthlh, Ptk7, Ptpdc1, Ptpn2, Ptprs, Pttg1, Pwwp3a, Pxn, Rab11fip1, Rab14, Rab23, Rab29, Rab3gap2,
Rab6a, Rab8a, Raet1a, Raet1b, Raet1c, Raet1d, Raet1e, Rai14, Ranbp2, Ranbp9, Rapsn, Rbbp4, Rbbp7, Rbis, Rbl2, Rbm4, Rbm4b, Rbm5, Rcor3, Rdm1, Rfxank, Rgs12, Rhox13, Ring1, Ripk4,
Rit2, Rlim, Rmi2, Rnf111, Rnf123, Rnf126, Rnf13, Rnf168, Rnf187, Rnf19b, Rnf208, Rnf7l, Rnf8, Robo1, Rock2, Rp2, Rpgrip1, Rpl27rt, Rplp1rt, Rps19bp1, Rps6ka1, Rps6ka4, Rptor, Rrp12, Rsl1d1,
Rubcn, Rufy1, Rufy3, Rusc1, S100a1, S100a4, S100a7a, S100a9, S100pbp, Samd4b, Samd8, Sap18, Sash1, Saxo6, Sclt1, Scn3b, Scnn1b, Scnn1g, Scyl3, Sdccag8, Sdhaf2, Sds, Sec31a, Senp6, Serpinb9,
Serpinb9b, Serpinb9c, Serpinb9d, Serpinb9e, Serpinb9f, Serpinb9g, Serpinb9h, Setbp1, Setdb2, Sfmbt2, Sgo1, Sgsm1, Sh2b2, Sh3d19, Sh3glb2, Sh3pxd2a, Siglecg, Ska3, Slc13a5, Slc16a13, Slc16a7, Slc17a5, Slc22a16, Slc22a21, Slc25a20,
Slc26a6, Slc28a1, Slc34a1, Slc35f6, Slc40a1, Slc44a1, Slc4a4, Slc7a14, Slc9b1, Slfn3, Slfn4, Slfn8, Slfn9, Slu7, Smad6, Smad9, Smc1b, Smug1, Smyd3, Snai1, Snap91, Snapc2, Snip1, Snrnp25, Snrnp40,
Snrnp48, Sntb2, Snx14, Snx3, Socs7, Sorcs2, Sp3, Sp4, Spag8, Spart, Spast, Spata4, Specc1, Spef2, Spin1, Spin2c, Spink5, Sptb, Sptbn2, Sra1, Srp19, Srpk2, Srsf2, Srsf5, Ssu72,
St13, St8sia2, Stam, Stam2, Stat2, Stau1, Stom, Stx16, Stx6, Stxbp5, Suds3, Sult1c1, Sult2a3, Sult2a4, Sult2a5, Sult2a7, Surf4, Svil, Sympk, Syncrip, Synpo2, Tada1, Taf1d, Taf6, Tank,
Taok2, Tapt1, Tbc1d30, Tbp, Tbxas1, Tcf7l1, Tchp, Tcim, Tcl1, Tcof1, Tead2, Tent4b, Tes, Tesc, Tesl1, Tfcp2, Tfdp1, Tfec, Tgfb1i1, Thap11, Thsd1, Thy1, Tial1, Ticrr, Tjp1,
Tle1, Tln2, Tlr2, Tm7sf3, Tmc3, Tmem214, Tmigd1, Tnfrsf10b, Tnfrsf11a, Tnik, Tnip1, Tnpo3, Tnrc18, Tns3, Tob2, Tomm40, Tph2, Tpm1, Tpm3, Trdn, Trerf1, Trim12c, Trim16, Trim30a, Trim30b,
Trim30c, Trim30d, Trim36, Trim5, Trim50, Trim52, Trim56, Trp53bp2, Tsen2, Tspan15, Tspo, Ttbk1, Ttc12, Ttc17, Ttc3, Ttll5, Tubd1, Tubgcp5, Tut1, Txnl4a, Txnl4b, Ube2l3, Ube2v1, Ubp1, Ubr5,
Ubxn4, Uchl3, Uchl4, Unc13b, Unc5cl, Upf3b, Uqcc3, Usp21, Usp32, Utp11, Utp14a, Utp14b, Vac14, Vcpip1, Vdr, Vezt, Vhl, Virma, Vps25, Vps26a, Vps37a, Vps53, Vwa3b, Wapl, Washc2,
Wbp11, Wdr11, Wdr24, Wdr59, Wdr62, Wee2, Wls, Wnk2, Wt1, Xpa, Xpc, Xpo4, Xpot, Xrcc3, Xrcc4, Xrn1, Yaf2, Zbtb14, Zbtb4, Zbtb49, Zbtb8b, Zc3h4, Zdhhc18, Zdhhc9, Zeb1,
Zfp185, Zfp385a, Zfp746, Zfyve27, Zhx2, Znrd2, Zscan26, Zyx

Genes annotated directly: is active in, IBA | located in, IEA; ISO (194):
Elp5, Tigar, Pmm1, Osbpl6, Txnl1, Arhgdia, Zc3h15, Cdk19, Lta4h, Tdrp, Sav1, Psmd9, Lsg1, G3bp2, Haus1, Ahsa1, Hspa2, Sack1d, Akr1b10, Elp1, Vars1, Dennd1b, Cmip, Oasl1, Dnajb1,
Eef2, Igf2bp2, Prkar2b, Gapdhrt2, Mif4gd, Akr1d1, Casp14, Gapdhrt, Ubqln2, Akr1b8, Btbd1, Mvb12a, Prkd2, Hk2, Cstb, Gsr, Ctnnbip1, Igf2bp3, Por, Hsp90ab1, Rangap1, Tespa1, Qars1, Oas3, Hspa1l

GO term: cytosol
The part of the cytoplasm that does not contain organelles but which does contain other particulate matter, such as protein complexes.
Identifier: GO:0005829
Parent terms: is a cellular anatomical structure; part of cytoplasm
Child terms with annotated genes: phosphopyruvate hydratase complex (4); steroid hormone aporeceptor complex (1); chaperonin-containing T-complex (9); hemoglobin complex (9); 6-phosphofructokinase complex (3); ribonucleoside-diphosphate reductase complex (3); guanylate cyclase complex, soluble (3); IkappaB kinase complex (6); cytosolic ribosome (119); cytosolic proteasome complex (7); TSC1-TSC2 complex (3); cytosolic aryl hydrocarbon receptor complex (1); apoptosome (4); 6-phosphofructo-2-kinase/fructose-2,6-biphosphatase complex (3); canonical inflammasome complex (22); ER membrane insertion complex (12); Las1 complex (1); ripoptosome (6); presynaptic cytosol (51); postsynaptic cytosol (52); mCRD-mediated mRNA stability complex (6); non-canonical inflammasome complex (1); sulfurtransferase complex (7); GLI-SUFU complex (4)
